Organism: Homo sapiens
Source: CellMarker 2.0
Tissue: Blood
Condition: Nasopharyngeal Cancer

Marker genes (2):
- EPCAM (epithelial cell adhesion molecule): experiment (PMID 33531485)
- KRT5 (keratin 5): experiment (PMID 33531485)

Cell type: Malignant cell, Blood, Nasopharyngeal Cancer
Cell Ontology: CL:0001064
Papers: Tumour heterogeneity and intercellular networks of nasopharyngeal carcinoma at single cell resolution. Nature communications 2021 (PMID 33531485)
